# phosphatidylinositol-3,4-bisphosphate 3-phosphatase activity (GO:0051800)

Organism: Rattus norvegicus
Source: miEAA, GO Annotations indirect mature

microRNAs (9):
rno-miR-212-3p, rno-miR-26b-5p, rno-miR-132-3p, rno-miR-216a-5p, rno-miR-144-3p, rno-miR-21-3p, rno-miR-21-5p, rno-miR-26a-5p, rno-miR-351-5p
